# spondylocostal dysostosis 6

Organism: Homo sapiens
Source: Rat Genome Database disease ontology annotations
Evidence codes: IAGP association of genotype and phenotype; ISS sequence or structural similarity

A spondylocostal dysostosis that has material basis in homozygous or compound heterozygous mutation in the RIPPLY2 gene on chromosome 6q14.2.

Genes annotated directly (1):
- RIPPLY2 (ripply transcriptional repressor 2): IAGP from OMIM; ISS from MouseDO

Identifier: DOID:0112360
Synonyms: RIPPLY2-related condition; SCDO6; spondylocostal dysostosis 6, autosomal recessive
Parent terms: is a Spondylocostal Dysostosis, Autosomal Recessive
